Gene list: 15940270-Table2
Species: Homo sapiens
Database: Harmonizome dataset GeneSigDB Published Gene Signatures
Study: PMID:15940270
Link: http://genesigdb.org/genesigdb/signaturedetail.jsp?signatureId=15940270-Table2
Set type: PubMedID
Association: gene-PubMedID associations by PubMedID of publication reporting gene signature
Measurement: association by data aggregation

Genes (42):
YWHAZ, CYCS, SPINT2, CSE1L, MAP2K1, B2M, DDX5, SRSF9, MAL, CTNNA1, TM4SF1, COX6A1, PRKCI, GNAS, PSMA3, ARF4, SLC35B1, CSTB, TNFSF10, PTGS1, CSNK2B, NDUFS1, CD9, CKS1B, PARP1,
EFCAB13, TUBB, NDUFV2, CCNE1, YBX1, TARS1, ZNF146, SPP1, DCN, COPS5, RBP1, PRSS8, CFI, NUP153, FH, GPI, LDHA
